# Pyridoxal-5-phosphate biosynthesis

Organism: Mus musculus
Source: PANTHER Pathway, Enrichment Map gene sets
Note: members projected from human orthologs

Genes (2):
Psat1, Pnpo

Identifier: P02759
